Organism: Homo sapiens
Source: Harmonizome dataset GeneRIF Biological Term Annotations
Set type: biological term
Association: gene-biological term associations from literature-supported statements describing functions of genes
Measurement: association by literature curation

Genes (80):
ADM, AMELX, BECN1, C1QBP, C2, C3, C4BPB, CAMP, CASP6, CCL20, CD36, CD44, CD59, CDKN2B, CFH, CHI3L1, CRP, CST3, CTSG, CXCL8, CXCL9, DEFB103B, DEFB4A, DMBT1, DUSP1,
ELANE, ENAM, ENO1, FGA, FGB, FGG, FN1, ICAM1, IL1A, IL1B, IL6, ILK, ITGA1, ITGA2B, ITGA5, ITGAM, ITGB1, ITGB2, ITGB3, MAPK1, MAPK14, MAPK3, MAPK8, MMP1, MMP2,
MMP9, MUC5AC, MUC7, NFKB1, NLRP4, NOD2, PIGR, PLAUR, PLG, PRH1, PTEN, PXN, RAB23, RAB5A, RAB7A, RAB9A, RAC1, SIGLEC14, SIGLEC5, SIGLEC9, SOCS3, SPN, TFIP11, TGFB1, TLR2,
TNF, TREM1, VIM, VTN, VWF

Gene list: streptococcus
